SUZ12-19796622
Mus musculus, Enrichr library ESCAPE

Study: PMID:19796622
Set type: gene sets from embryonic stem cell studies: binding targets, perturbation responses, interactions and screen hits
Resource: http://www.maayanlab.net/ESCAPE/

Up-regulated or higher (373):
1600029I14Rik Speer4e1 A930006K02Rik Cdc14a D530014G21Rik Cstad Pcp4 Ighv3-5 Cyp4f14 GM6250 Rapgef4 5730437C11Rik Vmn1r199 Vmn1r219 Ctsb A130078K24Rik Cntn1 6430553K19Rik Ypel4 1700009N14Rik Gm5447 Fam110c Ttc22 Mpp4 Gm16489
Foxf2 Tfec Tex18 Vsx2 Fhad1 Ceacam5 Trpv5 LOC640739 Slc45a2 Prdm6 Vmn1r32 Lcp2 Airim Slc18a2 Nkain2 Nherf4 A430042E23Rik Vmn1r201 Slc18b1 2310057B04Rik Sytl4 Ighv1-80 Ct45a Ighv6-7 4930461L14Rik
Tac2 LOC629091 GM1643 Chrna1 BC019510 3830403N18Rik Gvin1 2210016H18Rik A430010J10Rik Rgs5 Gm5118 Rbfox1 Spz1 Irf4 Or7g18 Kctd12b 5330434G04Rik Mkrn2os Crygb 4933435F18Rik Ube2u Tmprss11b Cd96 Cbln2 Plekhs1
Or6d12 C130040N14Rik Gpr142 Amot LOC676330 Fam50b Foxc2 Kng2 Zbtb11 Tcf23 Tbc1d21 Slfn10 Vmn1r-ps103 LOC432488 4932429P19Rik Gm10760 Tm9sf5 Baat Cubn Hoxa9 Gm2093 Sh3rf2 Pramel7 Nlrp14 A730045E13Rik
Igkv4-91 Mansc4 Nxf2 Erg Igkv4-68 Slc10a4 A630075K04Rik Tnfrsf17 Gcm2 Gm4166 Adora1 Or2t49 Esr1 Tmc2 1700057H21Rik BC037703 Slc25a53 Gngt1 BC051070 Cdh12 Or6p1 Il10 Gm16412 Ucp1 Ctla2a
Mdfic2 4930532I03Rik Ppara Krt35 Gm5258 Mplkipl1 Or1e1 Cntnap2 Cutal Sema7a Or4c105 Gzmn Or4b12 Dmkn Myl10 Ctsc Ptger2 Cplx2 Tex12 Pld1 Pappa Pcdhb21 D2Ertd168e Zfp493 B230317F23Rik
C1qa Nap1l5 Dab2 Gimap7 Hand2 Cpb1 Casp12 Hs3st1 Rnf19b Decr1 Fgf22 Hkdc1 Tmem171 Lce1i Klrb1c Igfbp5 Syt4 Btnl9 Klb 4731417B20Rik 4933428M09Rik C79119 Srgn Gm5533 Sgcg
Zdhhc22 Slc6a13 Aoc3 Or9a2 Nme2 5830428M24Rik Klf14 Igkv1-135 Med28 Nsg2 Gm12680 Klk7 Abi3bp Ssty2 EG666435 Cmtm1 Cyp2a4 Vmn1r74 Pdc Gpr156 Cep112 Ift70a1 Zfp583 Slc1a1 Evx1os
Hoxc10 Sfmbt2 Rfpl4b Saxo1 Ctsm Tex16 Sult2a2 Ggt5 Abcc3 4930578N18Rik Sox7 Gm4856 Oprk1 Trim38 Ccnb2-ps Prok1 Ribc2 2010016I18Rik Cfap119 Adamts17 Or2o1 Pla2g12b E330037G11Rik Dram1 EG625670
Sgca Mroh8 Magea9 Epx Pcdh15 Prune2 4930458A03Rik 4930506C21Rik Cd209b Tfap2b Igsf5 LOC677600 Gm5860 Gm6419 D130007H15RIK Hs3st4 Gstt4 D930007N19Rik Gpr137c Cdkl1 Pramel52-ps Defb13 Hoxc4 Nalf1 Ceacam19
Spink11 D930032P07Rik Aph1b Kcnh8 Hoxaas3 Tmcc3 Nostrin Mirt1 Dkk1 Actg-ps1 Airn Prss39 Has3 Klra20 LOC665276 Nxpe3 Ch25h Ptgs2 Gpr85 A730089K16Rik Lingo4 Pfn3 Zg16 Lgr5 Tbx20
Lama2 Ldlrad4 Gata6 C230088H06Rik 3110099E03Rik Slco1a5 Arhgap31 A330023F24Rik Vmn2r26 Mug1 Slc28a3 Hsbp1l1 Sdc2 Gm16434 Btnl1 Gm5919 9330159N05Rik Cttnbp2 B130040O20Rik Vmn2r-ps105 Dach2 Fbxo43 Serpina11 1700023G08Rik Ube2l6
1700019M22Rik Dsg1b Cplx4 Bmper Ceacam18 Prr9 Tspan2os P4ha3 Mt4 Mospd1 4930483J18Rik Lrrc10 Bcl2l2 Ugt2b34 Zfp120 Or14a260 Rbm46 Naip6 4930432E11Rik Cyp4x1 Tph1 Zfp353-ps 2810455D13Rik Tspyl5 Scn2a
Gm38416 B430209F14Rik Orly LOC434624 Kcnc2 3110054G05Rik Slc13a4 4633402D09Rik Tgfb2 Or4c116 Fbxw14 1700126G02Rik Or4p8 Zfp449 Il7r Maml3 Dlx6os2 Sacm1l 1700031C06Rik Vmn1r33 1700101G07RIK Speer4c1 Glipr1 4930412F09Rik Slc68a2
Syne1 Abhd13 D930015M05Rik Ngp Svopl Qrfpr GM1354 H2bw2 Nav3 Paqr9 Ankk1 Nol4 Igk-V8 A830092I05Rik Txndc17 A430061O12Rik 1110008E08Rik Obox6 Nfe2l3 Or5p51 S100b Ca10 Neurl3

Down-regulated or lower (435):
Gm32819 Ajm1 5830448L01Rik Prrc2a Prss29 Rab9b Paqr6 Plekhg1 Ogdhl 4732414G09Rik Prdm12 Ptpn5 LOC545904 Gm7898 BC025446 GM6617 Cdk17 Kif26a D10Ertd638e 1700022F17Rik 1700066B17Rik 4930556I23Rik 2310031A07Rik D1Ertd75e 4933414I15Rik
Vmn1r212 Rnf112 Ppp1r27 Dydc2 Ptprd 1110006O24Rik Try5 USP-PS 2810403G07Rik Srst Larp4b Hcn2 D15Ertd509e AU021092 Or5m5 Erln Mrgpre Foxe1 BC065403 Or6b3 Dnajb8 Speg Prrc2c LOC432562 Trim29
BC037156 Kcnab3 Gck Prap1 B230323A14Rik Poll Cyp2w1 Pp2d1 Arhgap27os2 4930429E23Rik Pip4k2b C1qtnf5 Or13a20 Rtf1 Cdk5r2 Cfap410 Sgsm2 Syt10 A830008E24Rik Duxf3 Gm5301 Lce1g Ptpru Rmrp Or10d1
Abcc12 Akap3 Sf3b3 2310079G19Rik Barx1 1700101C01Rik 4930544F09Rik A430048G15Rik Lmtk2 Stat5a Myo3a Oas1c Umod Arhgap25 2700054A10Rik Sun1 Smim1 Tmem273 Trim55 Nr1i3 Hspb7 2900026A02Rik Ifld5 Dcp1b Junb
EG628561 Ptov1 Slco2b1 1700018B24Rik B3gnt3 1700024P12Rik 4930429F24Rik Skint11 Glrb Syt6 1700006J14Rik LOC270362 Usp17la Asb9 Apol7b Igsf9b Slc22a16 Spaca7 Fam241a Utp14b Gucy2c Tcp10c 9130015A21Rik 1700016D18Rik GM257
Rasl10b Kcnf1 Gls Jcad Gdnf Minar2 Grin2d A930018O16Rik Ube4bos1 Phactr3 H2-M10.4 Chad Tssk6 Or13a19 C81452 Stfa2 1810053B23Rik Rap1gap2 Nrg2 Gpr17 1700049J03Rik BC037039 Dnah9 Tmem178 Celf5
Fat4 Or5p76 Atxn2 Cacna1a Dnm3os Rasd2 Defb19 Dusp15 Ap3d1 Prrt3 Ddn LOC100038746 1500015L24Rik Spns3 Igkv4-86 Pim1 Chrm1 1700003M07Rik Ghrl Exoc3l2 Cyp2u1 2010013B24Rik Cd22 Gzmg D430020J02Rik
Etohi8 Pirt 1700111E14Rik Krt25 Rcor3 1700071A11Rik Ankrd52 Pi16 Kirrel1 EG667489 Khdc1c Gipc3 Rit2 Tlx2 Cd5 Akain1 Frmd7 Gm8364 Gm5619 Rpl10a Mark2 Scaf1 Kcna6 Fgf17 E130201H02Rik
Gm12264 Tgm6 Slc16a4 5330411J11Rik Hbb-bh1 Kcnj9 Wdfy2 H2bc15 Chrm3 Myoz3 Ccl19 Krtap19-3 1810012K08Rik 4930579K21 Magee2 Ccdc188 Nkx2-4 Gm9839 Fbxo11 TPT1P Tmem74 Or51i2 4930405J17Rik Gm4766 Tas2r116
mt-Atp6 Twnk Pcdha6 A730017L22Rik A730006G06Rik GM8799 Or5w17 1700024F20Rik Gm5821 1700030A11Rik G6B A730098A19Rik Fabp4 Ccdc185 Nova1 Pou3f3 Vstm2b Gm10244 Pcdha3 Nutf2-ps1 Cyp2d11 2310043L19Rik Cabyr Cyp4a30b MLL2
EG665871 Il17rb Sema3a 1700030M09Rik A630072L19Rik Lyst Fam221b H2-D1 Or14c43 Tmem121b Gm6480 Cbx2 Hrnr Pmch Or2z9 Naaladl1 Grb14 Frem3 4930449I04Rik Pou4f1 Dyrk1c Gm8978 Zeb1 Svet1 Slc60a2-ps1
mt-Co3 4833413E03Rik Tesmin LOC622552 Fgf8 Cdh26 4933440M02Rik AY036118 Fap Sall4 GM799 Dnm1 Hoxc9 Zbtb46 Grid2ip Nxph1 Nr1h2 Mx2 Lt1 9230111E07Rik Plek Creb3l3 H2bc18 9230108I15Rik AW822252
Sec61g Pisrt1 Hoxb2 A630091E08Rik Mchr1 C87679 Bpifa1 1700084P21Rik Gm5590 E130116L18Rik Or4c11c Zc3h12a Kcnk16 6030407O03Rik Ago2 Snn Chl1 Cfap74 Duox2 Kcnb1 Stpg3 Elf4 RP23-433P19.11 Hoxb5os Tmem178b
Smad9 Bhlha15 8430428J23Rik Pcdhac1 Prg4 1700027J07Rik B930046K06Rik Rpl11 Agbl2 Cfap46 Slc25a51 Mreg Wnt9b Ntm Or52h2 Lhx8 Padi1 Kcng1 Dtd1 Olig3 Myef2 Snord3a Plppr5 Gata3un Katnip
Slc35g3 Pard3 Tdpoz4 Or12k8 Or52n3 H2ac13 Btf3-ps5 Lrp8 Glt28d2 Or1m1 Dach1 Wfdc12 Bcl11b BC006965 Nudt16l2 Rapgef3 Erv3 Krt73 Gm8149 Hoxb8 Fam90a1b Cfap221 Rnf186 Or2b4 Sema6c
Or2t45 Syt17 Cst11 Chrng Bud13 Or5an6 Dlgap3 4930528J11Rik 4930551E15Rik Hk1os Ttc12 B020011L13Rik Cacng8 Ambra1 1700037F24Rik Gdpd2 D730045A05Rik 1700003F12Rik Serpina3n Sik1 Foxc1 Sidt2 4930556M19Rik Uox Klk1b4
G630064G18Rik Znrf4 Plag1 LOC633716 Gabrq BC035947 Nrsn2 Tmem169 Rpph1 Ablim2 Klhl6 Stac Chrne Atxn2l Ttll8 St6galnac5 Wfdc3 Or5p79 Rpsa 4930465M20Rik Zfp747l1 Usp15 Zfp691 Hs6st3 C3ar1
Ms4a14 Ccr6 Zfp207 Acp4 Gas2l2 Zfp109 Zfp422-ps Hnf1a Vmn2r63 1700108N06Rik
